Set: Fatal familial insomnia
Species: Homo sapiens
Database: Enrichr library Rare Diseases GeneRIF ARCHS4 Predictions
Set type: genes associated with a disease
Resource: https://www.ncbi.nlm.nih.gov/gene/about-generif

Genes (200):
SLC1A2, PHYHIP, SNAP91, SNCB, NRCAM, GNAO1, MAP3K10, ITPK1, YWHAG, BAALC, PPP2R2C, KIF1A, SYP, RUNDC3A, DIRAS2, CLIP3, STX1B, GABRD, FAM163B, SNN, ADAM11, CALM1, OLFM1, CHD5, PDZD4,
ABCA2, RP5-1187M17.10, PNMA8B, RIMS3, SPRYD3, ATP2B2, GRINA, EPB41L1, TMOD2, LYNX1, CTNND2, NYAP1, CADM3, DNAJB2, KCNJ10, CLIP2, KCNH3, NACC2, THRA, CORO2B, RALGDS, SEPTIN3, PPP3R1, NRXN2, SLC17A7,
PCDHGC3, KIF1B, NCDN, PLEKHM2, PLEKHB1, MAPRE3, GPRC5B, SCD5, ACAP3, VSNL1, GABBR1, GRIN1, SLC12A5, AGAP2, ARNT2, WBP2, CAMK2A, GAS7, SNAP25, SPTBN4, BRSK1, ATXN7L3, RAB6B, JPH3, KCNA2,
NRGN, ADGRB2, CACNG7, TLE5, CAMK2B, ATP1B2, TPPP, KIF3C, CELF3, DNAJC6, KCNJ9, TOLLIP, SYT1, MAPK8IP3, ADORA1, APBB1, SEPTIN5, SPOCK2, RAB3A, LGI3, PACSIN1, BSN, CAMTA2, PLPPR2, PSD2,
SLC22A17, B3GAT1, HPCAL4, DLG4, NPTXR, CRTC1, KCNQ2, KIF5A, DLGAP1, CADM4, DIRAS1, HCN2, NCAM1, ATP1A2, AGAP3, KIAA0513, MAP1A, MAPK8IP2, SYN2, CEND1, CALY, STMN3, PRKAR1B, FAM219A, TSC22D4,
ENO2, CALM3, SLC6A7, GDI1, VAMP2, SLC6A17, NSG2, APBA2, NCS1, APLP1, ATP6V0A1, PIP5K1C, CHN1, FBXL16, SLC8A2, YWHAH, SNPH, NDRG4, MAPK8IP1, FAIM2, CASKIN1, IGSF8, PPP2R5B, IQSEC1, PAQR6,
PSD, MTURN, SYT11, CYRIA, ABR, SIRPA, RTN3, NAPB, AK5, ATP2B3, CAMKK2, SYN1, CPLX1, MAP1LC3A, CA11, CLSTN3, SYNGR1, LMTK3, UNC13A, SLC6A1, NDFIP1, SULT4A1, SV2B, DNM1, TMEM151B,
SCAMP5, NDRG2, MTSS2, IDS, TMEM151A, PRRT2, PPP1R9B, ATP1A3, RPH3A, STXBP1, LMTK1, KCNC1, ARL8A, SPTAN1, KCNF1, GNB1, IQSEC3, TUBB4A, ASPNAT, FAM131B, CPLX2, SV2A, TMEM59L, FAM168A, CNTNAP1
